Organism: Homo sapiens
Source: MSigDB 2026.2.Hs, GO biological process

Members (22):
BTBD7, CAV1, CRIP1, CSF1R, ELF3, EPHA2, FGFR2, HGF, MMP2, MSN, NFKB1, NHERF1, NKX3-1, PDGFA, PERP, PML, SCRIB, SOX9, SULF1, TGFB1, TGFB2, TGFB3

Set: GOBP_GLAND_MORPHOGENESIS
gland morphogenesis
Exact source: GO:0022612
